NFKB2 (nuclear factor kappa B subunit 2)
Homo sapiens, ChEA3, Enrichr query co-occurrence library

Content: the 300 genes that most often appear with the factor in gene lists submitted for enrichment analysis

Co-occurring genes (299):
RELB, ICAM1, NFKBIA, TNFAIP3, NFKB1, BIRC3, JUNB, BHLHE40, IRF1, EGR1, BCL3, CDKN1A, ATF3, SOCS3, JUN, GADD45B, HOOK2, NFKBIE, CXCL10, CD44, IER3, FOS, MYC, TNIP1, NCOA3,
TNFAIP2, STAT1, MAFF, PTGS2, CCL2, TRAF1, PLAUR, ZC3H12A, NFKBIZ, PXDN, IL1B, CEBPB, HMOX1, CD83, STAT3, ZFP36, SERPINE1, TRAF3, CSF1, THBS1, KLF6, FOSL2, SOD2, DUSP5, GBP2,
FASN, PPP1R15A, DDIT4, SEC14L2, CXCL2, IRF7, AURKB, DUSP12, SDC4, LONP1, CCND1, LMNA, EHD1, C3, TNF, SQSTM1, VEGFA, AHNAK, FOSL1, MAP3K8, NR4A1, ADM, IRAK2, PKN1, ITGA5,
IL6, TNFRSF1B, PLAU, GADD45A, IFITM3, CEBPD, ISG15, SMAD3, ETS1, ISG20, NAMPT, SGK1, BCL6, RELA, TGIF1, VIM, CSRNP1, EGR2, CD40, PHLDA1, ZFP36L1, IFIT3, MVP, TIMP1, TGFB1,
IFIH1, TGM2, MT2A, DUSP6, ANXA2, LGALS3, ETS2, PMAIP1, GDF15, HSPB1, HBEGF, CXCR4, CFLAR, EPHA2, BTG2, CXCL1, KDM6B, RHBDF2, TUBB6, TNFRSF12A, DDR2, NFIL3, NDRG1, ANXA1, TLR2,
CCL5, SLC38A1, GCH1, TAPBP, IKBKE, STX11, LIF, CD74, CD274, PRKCSH, TRIB1, FSCN1, KLF4, POLR1G, RUNX1, MCL1, CASP4, PARP14, TAGLN2, GATD3, REL, SPHK1, RIGI, SERPINB8, PFKFB3,
CCN1, IFIT2, DUSP4, IER5, SLC2A1, MMP14, GEM, UPP1, B2M, SOCS1, PLK3, TINAGL1, CD82, CAPG, NR4A3, HIF1A, LYN, STAT5A, VCAM1, RHOB, PSMB8, CXCL8, MARCKSL1, TOX4, RAC2,
RNF19B, LDLR, LRIG1, SBNO2, FOSB, PRNP, ID3, TNC, CSTB, IRF8, FLNA, IL1RN, SRC, ZYX, TNFRSF9, LGALS1, SLC2A6, FLNB, NR4A2, PDE4B, COL1A1, PLSCR1, ARID5A, HIVEP2, IRS2,
ADGRE5, CTSS, CLIC4, ITM2C, CD14, CCND2, LITAF, MYOF, RIPK2, HELZ2, DNPEP, BTG1, PLEK, CNTN1, IFI35, PSMB9, EMP3, EDN1, NIBAN1, MYH9, TGFBI, CXCL16, RHOC, OPTN, ADAM8,
DRAM1, ID2, MAP2K3, JUND, RGS16, LGALS3BP, NINJ1, ITGB2, CCN2, IL1A, IER2, EMP1, IRF9, IFIT1, GRN, PDPK1, ACTN1, SLC7A11, SLC7A5, TGFBR2, COTL1, TXNIP, DLEC1, FN1, ABCA1,
PRDM1, RGS2, S100A6, AXL, HHAT, PDGFB, MTHFD2, VASP, CXXC1, S100A10, CNN2, EGFR, PIM3, BAG3, MX1, UBE2L6, PRKCD, CD68, AHR, CLU, PLPPR3, CCL20, DDIT3, STAT2, PLK2,
OASL, ACTB, TCIRG1, ST3GAL1, PML, IFITM1, SOX4, PLEC, NOTCH1, CTSC, TNFRSF1A, PLIN2, INSIG1, HSPA5, NFE2L2, DUSP2, IGF1R, PDLIM7, JAK3, SRGN, MELTF, MAPKAPK2, SLC2A3, BST2
